ossification involved in bone remodeling
Sus scrofa, Gene Ontology annotations

The formation or growth of bone or of a bony substance, or the conversion of fibrous tissue or of cartilage into bone, involved in response to injury or other physical, physiological or environmental stress stimuli.

Identifier: GO:0043932
Synonyms: ossification involved in bone remodelling
Parent terms: is a ossification; part of bone remodeling
Aspect: biological process
Evidence codes: IEA electronic annotation; ISS sequence or structural similarity

Genes annotated directly (1):
- PTN (pleiotrophin): involved in, ISS; IEA
